# NONHSAG037208

Organism: Homo sapiens
Source: miEAA, NPInter mature

microRNAs (7):
- hsa-miR-139-3p
- hsa-miR-154-3p
- hsa-miR-216a-3p
- hsa-miR-22-3p
- hsa-miR-3681-3p
- hsa-miR-370-3p
- hsa-miR-6893-3p
